Organism: Xenopus laevis
Source: Alliance of Genome Resources disease annotations
Evidence codes: IEA electronic annotation

Associated genes (1):
- ano10.L (anoctamin 10 L homeolog): implicated via orthology, IEA based on ANO10 (Hsa)

Disease: autosomal recessive spinocerebellar ataxia 10
An autosomal recessive cerebellar ataxia that is characterized by ataxia, dysarthria, nystagmus and marked cerebellar atrophy, has material basis in mutation in the ANO10 gene.
Identifier: DOID:0050999
Synonyms: SCAR10
Parent terms: is a autosomal recessive cerebellar ataxia
